# protein folding

Organism: Mus musculus
Source: Gene Ontology annotations
Aspect: biological process
Evidence codes: IBA biological aspect of ancestor; IDA direct assay; IEA electronic annotation; IEP expression pattern; IGI genetic interaction; IMP mutant phenotype; ISO sequence orthology; ISS sequence or structural similarity; NAS non-traceable author statement; TAS traceable author statement

The process of assisting in the covalent and noncovalent assembly of single chain polypeptides or multisubunit complexes into the correct tertiary structure.

Genes annotated directly (45):
- Ahsa1 (AHA1, activator of heat shock protein ATPase 1): involved in, ISS; IBA
- Ahsp (alpha hemoglobin stabilizing protein): acts upstream of or within, IDA PMID:12066189 | involved in, IEA; IBA
- Cd74 (CD74 antigen (invariant polypeptide of major histocompatibility complex, class II antigen-associated)): acts upstream of or within, IMP PMID:7679955; IDA PMID:7985028
- Chordc1 (cysteine and histidine rich domain containing 1): involved in, IDA PMID:20493909
- Creld2 (cysteine-rich with EGF-like domains 2): acts upstream of or within, IMP (has input Lrp1) PMID:32181934
- Crtap (cartilage associated protein): involved in, ISS (has input P3h1; has input Ppib; results in maturation of collagen type III trimer)
- Cryab (crystallin, alpha B): involved in, ISO; IEA
- Cybc1 (cytochrome b 245 chaperone 1): acts upstream of or within, IMP (has input P2rx7) PMID:31862710
- Dnajb1 (DnaJ heat shock protein family (Hsp40) member B1): acts upstream of or within, IGI with Hspa8 PMID:14644449 | involved in, IDA PMID:27496612; IEA; IBA; ISO
- Dnajb12 (DnaJ heat shock protein family (Hsp40) member B12): involved in, ISS; IBA; ISO
- Dnajb6 (DnaJ heat shock protein family (Hsp40) member B6): acts upstream of or within, ISO | involved in, IBA; IEA; ISO
- Dnajb8 (DnaJ heat shock protein family (Hsp40) member B8): acts upstream of or within, ISO | involved in, IBA
- Dnajc1 (DnaJ heat shock protein family (Hsp40) member C1): acts upstream of or within, IDA PMID:12065409
- Dnajc5 (DnaJ heat shock protein family (Hsp40) member C5): involved in, IDA (occurs in presynapse) PMID:21151134; IDA (occurs in presynapse; occurs in cerebral cortex) PMID:21151134; IEP (occurs in presynapse) PMID:21151134; IEP (occurs in presynapse; occurs in cerebral cortex) PMID:21151134; 3 more
- Elp6 (elongator acetyltransferase complex subunit 6): acts upstream of or within, IMP PMID:30097576
- Ero1a (endoplasmic reticulum oxidoreductase 1 alpha): acts upstream of or within, IDA PMID:15601821; ISO PMID:10671517 | involved in, IEA; ISO
- Fkbp6 (FK506 binding protein 6): involved in, IMP PMID:22902560
- Fkbp8 (FK506 binding protein 8): acts upstream of or within, IMP PMID:29916806; ISO PMID:29916806 | involved in, IBA
- Fkbp9 (FK506 binding protein 9): involved in, IDA PMID:10524204; IBA
- H2-DMa (histocompatibility 2, class II, locus DMa): acts upstream of or within, IDA PMID:11148202; IMP PMID:11714799; IDA PMID:7985028; IMP PMID:8598041; 1 more
- H2-DMb1 (histocompatibility 2, class II, locus Mb1): acts upstream of or within, IDA PMID:11148202
- H2-DMb2 (histocompatibility 2, class II, locus Mb2): acts upstream of or within, IDA PMID:11148202
- Hsp90aa1 (heat shock protein 90, alpha (cytosolic), class A member 1): involved in, IMP PMID:27496612; IEA; IBA
- Hsp90ab1 (heat shock protein 90 alpha (cytosolic), class B member 1): involved in, IMP (occurs in brain; has input Cdk5r1) PMID:17517623; IMP PMID:27496612; IEA; IBA; 1 more
- Hspa1a (heat shock protein family A (Hsp70) member 1A): involved in, IDA PMID:27496612
- Hspa1b (heat shock protein family A (Hsp70) member 1B): involved in, IDA PMID:27496612
- Hspa4l (heat shock protein 4 like): involved in, ISS; IBA
- Hspa8 (heat shock protein family A (Hsp70) member 8): acts upstream of or within, IDA PMID:12588994; IGI with Dnajb1 PMID:14644449 | involved in, IDA (occurs in presynapse) PMID:21151134; IDA (occurs in presynapse; occurs in brain) PMID:21151134; IEP (occurs in presynapse) PMID:21151134; IEP (occurs in presynapse; occurs in brain) PMID:21151134; 2 more
- Hsph1 (heat shock 105kDa/110kDa protein 1): acts upstream of or within, IDA PMID:14644449 | involved in, IBA
- Mesd (mesoderm development LRP chaperone): acts upstream of or within, IDA PMID:16263759 | involved in, IDA PMID:12581525; IMP PMID:21397183; IMP PMID:31564437; IEA; 1 more
- Pdcl3 (phosducin-like 3): involved in, IBA; ISO; IEA
- Pdia4 (protein disulfide isomerase associated 4): involved in, ISS; IBA; ISO
- Pdia5 (protein disulfide isomerase associated 5): involved in, IBA; IEA; ISO
- Pfdn2 (prefoldin 2): acts upstream of or within, IDA PMID:9630229 | involved in, IEA; IBA; ISO
- Ppib (peptidylprolyl isomerase B): involved in, IEA; ISS (has input Crtap; has input P3h1; results in maturation of collagen type III trimer); IBA; ISO
- Ppid (peptidylprolyl isomerase D (cyclophilin D)): involved in, IEA; ISS; IBA; ISO
- Ptges3 (prostaglandin E synthase 3): involved in, IBA; IEA; ISO
- Stub1 (STIP1 homology and U-Box containing protein 1): involved in, TAS PMID:16307917
- Tbce (tubulin-specific chaperone E): acts upstream of or within, TAS PMID:12446740 | involved in, IEA
- Tuba1a (tubulin, alpha 1A): involved in, IMP PMID:20603323
- Ube4b (ubiquitination factor E4B): involved in, NAS PMID:12504083
- Unc45a (unc-45 myosin chaperone A): acts upstream of or within, IDA PMID:18326487 | involved in, IBA; IEA
- Unc45b (unc-45 myosin chaperone B): acts upstream of or within, IDA PMID:18326487; IDA PMID:18478096 | involved in, IBA; IEA
- Zmynd10 (zinc finger, MYND domain containing 10): acts upstream of or within, IMP PMID:29916806
- Zpr1 (ZPR1 zinc finger): involved in, ISS; IBA

Genes annotated directly: involved in, ISS; IBA; IEA; ISO (5):
Dnajb14, Fkbp5, Erp44, Fkbp4, Tbcd

Genes annotated directly: involved in, IEA; IBA (19):
- Calr3 (calreticulin 3)
- Canx (calnexin)
- Clgn (calmegin)
- Dnajb13 (DnaJ heat shock protein family (Hsp40) member B13)
- Dnajb4 (DnaJ heat shock protein family (Hsp40) member B4)
- Dnajb5 (DnaJ heat shock protein family (Hsp40) member B5)
- Dnajc25 (DnaJ heat shock protein family (Hsp40) member C25)
- Hsp90b1 (heat shock protein 90, beta (Grp94), member 1)
- Hspd1 (heat shock protein 1 (chaperonin))
- Hspe1 (heat shock protein 1 (chaperonin 10))
- Hspe1-rs1 (heat shock protein 1 (chaperonin 10), related sequence 1)
- Nktr (natural killer tumor recognition sequence)
- Ppia (peptidylprolyl isomerase A)
- Ppic (peptidylprolyl isomerase C)
- Ppie (peptidylprolyl isomerase E (cyclophilin E))
- Ppif (peptidylprolyl isomerase F (cyclophilin F))
- Ppig (peptidyl-prolyl isomerase G (cyclophilin G))
- Ppih (peptidyl prolyl isomerase H)
- Trap1 (TNF receptor-associated protein 1)

Genes annotated directly: involved in, IEA; IBA; ISO (13):
Cct6b, Cct4, Vbp1, Pfdn6, Cct7, Tcp1, Calr, Pfdn1, Cct6a, Cct8, Cct3, Cct5, Cct2

Genes annotated directly: involved in, IBA (27):
Fkbp1b, Fkbp10, Cdc37l1, Erp27, Ttc4, P4hb, Qsox1, Pdilt, Dnajb7, Pdia2, Nudcd3, Fkbp1a, St13, Pdia3, Pdcl2, Dnajc18, Dnlz, Arl2, Nudc, Qsox2, Ptges3l, Hspa4, Ahsa2, Txndc5, Cdc37,
Nudcd2, Dnajb3

Genes annotated directly: involved in, ISO (6):
- Bag1 (BCL2-associated athanogene 1)
- Cryaa (crystallin, alpha A)
- Dffa (DNA fragmentation factor, alpha subunit)
- Nppb (natriuretic peptide type B)
- Pdcl (phosducin-like)
- Sgta (small glutamine-rich tetratricopeptide repeat (TPR)-containing, alpha)

Genes annotated directly: involved in, IEA (40):
- Aip (aryl-hydrocarbon receptor-interacting protein)
- Anp32e (acidic nuclear phosphoprotein 32 family member E)
- Aplf (aprataxin and PNKP like factor)
- Atpaf2 (ATP synthase mitochondrial F1 complex assembly factor 2)
- Calr4 (calreticulin 4)
- Ccdc47 (coiled-coil domain containing 47)
- Cct8l1 (chaperonin containing TCP1 subunit 8-like 1)
- Cdc123 (cell division cycle 123)
- Clpx (caseinolytic mitochondrial matrix peptidase chaperone subunit)
- Cmc1 (C-X9-C motif containing 1)
- Coa3 (cytochrome C oxidase assembly factor 3)
- Cox14 (cytochrome c oxidase assembly protein 14)
- Cox19 (cytochrome c oxidase assembly protein 19)
- Cwc27 (CWC27 spliceosome-associated protein)
- Dnaja1 (DnaJ heat shock protein family (Hsp40) member A1)
- Dnaja2 (DnaJ heat shock protein family (Hsp40) member A2)
- Dnaja4 (DnaJ heat shock protein family (Hsp40) member A4)
- Dnajb11 (DnaJ heat shock protein family (Hsp40) member B11)
- Grpel1 (GrpE-like 1, mitochondrial)
- Grpel2 (GrpE-like 2, mitochondrial)
- Hspa9 (heat shock protein family A (Hsp70) member 9)
- Hypk (huntingtin interacting protein K)
- Khsrp (KH-type splicing regulatory protein)
- Lyrm7 (LYR motif containing 7)
- Mkks (McKusick-Kaufman syndrome)
- Pdrg1 (p53 and DNA damage regulated 1)
- Pet100 (PET100 homolog)
- Ppil1 (peptidylprolyl isomerase (cyclophilin)-like 1)
- Ppil2 (peptidylprolyl isomerase (cyclophilin)-like 2)
- Ppil3 (peptidylprolyl isomerase (cyclophilin)-like 3)
- Psmd9 (proteasome (prosome, macropain) 26S subunit, non-ATPase, 9)
- Ranbp2 (RAN binding protein 2)
- Ric3 (RIC3 acetylcholine receptor chaperone)
- Ric8a (RIC8 guanine nucleotide exchange factor A)
- Ric8b (RIC8 guanine nucleotide exchange factor B)
- Serpinh1 (serine (or cysteine) peptidase inhibitor, clade H, member 1)
- Tapbp (TAP binding protein)
- Tsc1 (TSC complex subunit 1)
- Wdr83os (WD repeat domain 83 opposite strand)
- Wipf1 (WAS/WASL interacting protein family, member 1)

Genes annotated directly: involved in, IEA; ISO (10):
Dnaja3, Dnajc7, Hspb6, Nmnat3, Nppa, Nppc, P3h1, Pex19, Pfdn4, Pfdn5

Genes annotated directly: involved in, ISS; IEA; ISO (5):
Bag3, Clu, Dnajb2, Hspb1, Tor1a

Further genes annotated to more specific terms (21):
- Hspb2 (heat shock protein family B (small) member 2)
- Hspa1l (heat shock protein 1-like)
- Selenof (selenoprotein F)
- B2m (beta-2 microglobulin)
- Hspa13 (heat shock protein family A (Hsp70) member 13)
- Sh3glb1 (SH3-domain GRB2-like B1 (endophilin))
- Sdf2l1 (stromal cell-derived factor 2-like 1)
- Hspa14 (HSPA14, heat shock protein family A (Hsp70) member 14)
- Sdf2 (stromal cell derived factor 2)
- Dnajc2 (DnaJ heat shock protein family (Hsp40) member C2)
- Entpd5 (ectonucleoside triphosphate diphosphohydrolase 5)
- Dnajc10 (DnaJ heat shock protein family (Hsp40) member C10)
- Hspa5 (heat shock protein family A (Hsp70) member 5)
- Telo2 (telomere maintenance 2)
- Dnajc3 (DnaJ heat shock protein family (Hsp40) member C3)
- Pbdc1 (polysaccharide biosynthesis domain containing 1)
- Erp29 (endoplasmic reticulum protein 29)
- Hspa2 (heat shock protein family A (Hsp70) member 2)
- Lonp1 (lon peptidase 1, mitochondrial)
- Agr2 (anterior gradient 2)
- Ero1b (endoplasmic reticulum oxidoreductase 1 beta)

Identifier: GO:0006457
Parent terms: is a cellular process; part of protein maturation
Child terms with annotated genes: 'de novo' protein folding (8); protein folding in endoplasmic reticulum (7); protein refolding (22)
